# U1 snRNP

Organism: Homo sapiens
Source: Harmonizome dataset GO Cellular Component Annotations 2025
Set type: cellular component
Association: gene-cellular component associations from curated gene annotations
Measurement: association by literature curation

A ribonucleoprotein complex that contains small nuclear RNA U1. (Gene Ontology, GO_0005685)

Genes (17):
SNRPE LUC7L3 SNRNP70 SNRPN SNRPG SNRPD2 SNRPC SNRPF LUC7L2 PRPF40A SNRPB SNRPA PRPF40B LUC7L PRPF39 SNRPD3 SNRPB2

Link: http://amigo.geneontology.org/amigo/term/GO:0005685
